Gene group: Rho guanine nucleotide exchange factors
Species: Homo sapiens
Database: HGNC gene groups
Description: Guanine nucleotide exchange factors (GEFs) are proteins or protein domains that activate monomeric GTPases by stimulating the release of guanosine diphosphate (GDP) to allow binding of guanosine triphosphate (GTP). A variety of unrelated structural domains have been shown to exhibit guanine nucleotide exchange activity. Some GEFs can activate multiple GTPases while others are specific to a single GTPase. References: PMID:25482524, PMID:15688002.
Identifier: HGNC group 1958
Child terms with annotated genes: Dbl family Rho GEFs (ARHGEF) (73); DOCK family Rho GEFs (DOCK) (11)

Dbl family Rho GEFs (ARHGEF) (73):
ABR, AKAP13, ALS2, ALS2CL, ARHGEF1, ARHGEF10, ARHGEF10L, ARHGEF11, ARHGEF12, ARHGEF15, ARHGEF16, ARHGEF17, ARHGEF18, ARHGEF19, ARHGEF2, ARHGEF25, ARHGEF26, ARHGEF28, ARHGEF3, ARHGEF33, ARHGEF34P, ARHGEF35, ARHGEF37, ARHGEF38, ARHGEF39,
ARHGEF4, ARHGEF40, ARHGEF5, ARHGEF6, ARHGEF7, ARHGEF9, BCR, DNMBP, ECT2, ECT2L, FARP1, FARP2, FGD1, FGD2, FGD3, FGD4, FGD5, FGD6, ITSN1, ITSN2, KALRN, MCF2, MCF2L, MCF2L2, NET1,
NGEF, OBSCN, PLEKHG1, PLEKHG2, PLEKHG3, PLEKHG4, PLEKHG4B, PLEKHG5, PLEKHG6, PLEKHG7, PREX1, PREX2, RASGRF1, RASGRF2, SOS1, SOS2, SPATA13, TIAM1, TIAM2, TRIO, VAV1, VAV2, VAV3

DOCK family Rho GEFs (DOCK) (11):
- DOCK10 (dedicator of cytokinesis 10)
- DOCK6 (dedicator of cytokinesis 6)
- DOCK3 (dedicator of cytokinesis 3)
- DOCK4 (dedicator of cytokinesis 4)
- DOCK1 (dedicator of cytokinesis 1)
- DOCK2 (dedicator of cytokinesis 2)
- DOCK5 (dedicator of cytokinesis 5)
- DOCK8 (dedicator of cytokinesis 8)
- DOCK9 (dedicator of cytokinesis 9)
- DOCK7 (dedicator of cytokinesis 7)
- DOCK11 (dedicator of cytokinesis 11)
